Organism: Danio rerio
Source: Gene Ontology annotations
Aspect: biological process
Evidence codes: IMP mutant phenotype

Genes annotated directly (1):
- f10 (coagulation factor X): acts upstream of or within, IMP PMID:28576875

Further genes annotated to more specific terms (55):
f2, angptl3, angptl1b, plg, si:dkey-163m14.6, gp1ba, procb, angptl4, serpind1, si:ch211-157b11.8, f2r2.2, si:ch211-203k16.3, fermt3a, mfap4.3, mylka, nfe2, prozb, angptl2b, tfpia, g6fl, f2rl2, si:ch73-40a2.1, mfap4.5, f9bl, fga,
habp2, p2ry1, fermt3b, si:dkey-163m14.2, f13a1a.1, serpina10b, f3b, f2rl1.1, esama, lrrc32, f8, si:ch211-132p1.2, mfap4.13, dcbld2, adra2c, f2r2.1, prkcbb, f7l, sel1l, mfap4.4, hpn, f2rl1.2, vkorc1, f13a1a.2, proza,
prkcaa, f7i, adra2db, fgl1, fgl1b

GO term: hemostasis
The stopping of bleeding (loss of body fluid) or the arrest of the circulation to an organ or part.
Identifier: GO:0007599
Parent terms: is a regulation of body fluid levels
Child terms with annotated genes: blood coagulation (56)
